Organism: Homo sapiens
Source: Enrichr library Rare Diseases GeneRIF ARCHS4 Predictions
Set type: genes associated with a disease
Resource: https://www.ncbi.nlm.nih.gov/gene/about-generif

Genes (200):
SLC44A4, ARHGEF11, PLS1, APOBEC1, DGAT1, EPCAM, MYH14, CDHR2, PTPRF, GNB1, GUCY2C, FXYD3, CLDN7, CHMP4B, HDLBP, GMDS, DEFA6, INPPL1, SEPTIN9, ZNF664, SLC6A19, NUCB1, SLC9A3, DDR1, GALNT3,
PRAP1, ST14, CDX1, NBL1, FAM3D, UGT2B17, NXPE4, PACSIN2, MEP1A, APP, ACTN4, MYO1A, TFF3, MUC3A, CYP4F12, CDH17, ELF3, BTNL8, TTYH3, GUCA2A, CTDSP2, ACSL5, SLC26A3, ATXN7L3, TMEM253,
CDX2, WDR1, SLC26A2, IL13RA1, MGAT4B, CLDN3, SELENOP, ATP1A1, FLNB, ARHGEF5, CDHR5, EPS8L3, USH1C, ZDHHC5, TEP1, TJP3, NFE2L1, IGHA1, PHGR1, VILL, CLCA1, B3GALT5, ERF, MTMR11, KHNYN,
LGALS4, B3GNT3, RETNLB, CANT1, MYO5B, MINK1, MUC13, MVP, CES2, PRR15L, PTPRH, MAOA, NHERF4, GNB2, FABP1, PBX2, TMEM127, GNA11, SPINK4, POF1B, ECE1, VAV2, PIGR, HNRNPUL1, AOC1,
MYO15B, SHROOM3, SPINT1, ENTPD8, CHP2, MMP15, PLXNB2, CLCA4, ANPEP, TM9SF3, CTNND1, ABHD17C, BCL9L, CGN, IGHA2, SDF4, ST6GALNAC1, CLDN4, PLA2G2A, DEFA5, GLYR1, SP1, CAPNS1, VIL1, OLFM4,
MOGAT2, BAIAP2L2, C11orf86, HEPH, MLEC, MST1R, FOSL2, FAM120A, TMEM54, ITLN1, TGOLN2, TMIGD1, PRSS8, SEC61A1, DSG2, CNNM4, MOGS, DNM2, FUT3, SLC5A1, LRP10, UPF1, SLC39A5, SI, ENPEP,
FCGBP, ACE2, GAK, ZG16, TAOK2, NHSL3, CAPN5, MAPKAPK2, GOLM1, KDM5C, APH1A, LSR, CDC42BPB, CEACAM5, MISP, CDC42EP5, KLF5, TSPAN8, AMN, ADAMDEC1, REG4, ELMO3, MUC17, SDCBP2, DMBT1,
AKT1, F11R, PLCB3, PPP1R14D, ISX, ARHGEF16, ATP8B1, MALL, GPR107, MYH9, GANAB, LASP1, BLTP2, LYPD8, CAPN1, CTNNA1, MYO1D, TRIM31, GPA33, MYO7B, CLRN3, INF2, HSD11B2, BTNL3, KRT20

Gene list: Gelatinous ascites
